Organism: Homo sapiens
Source: Harmonizome dataset HMDB Metabolites of Enzymes
Set type: metabolite
Association: protein-metabolite associations by manual literature curation
Measurement: association by literature curation

Genes (34):
APOA1, APOA4, APOA5, APOB, APOC3, APOE, CD36, CEL, CES1, CETP, CPT1A, CPT1B, CPT2, DGAT1, DGAT2, LIPA, LIPC, LIPE, LIPF, LIPG, LPL, MGLL, MOGAT1, MOGAT2, MOGAT3,
MTTP, P4HB, PLB1, PNLIP, PNLIPRP1, PNLIPRP2, PNPLA3, PNPLA4, SLC27A1

Gene list: TG(15:0/20:3n6/18:4(6Z,9Z,12Z,15Z))
Link: http://www.hmdb.ca/metabolites/HMDB43505
